# DNA/RNA helicase, ATP-dependent, DEAH-box type, conserved site

Organism: Homo sapiens
Source: Harmonizome dataset InterPro Predicted Protein Domain Annotations
Set type: protein domain
Association: protein-protein domain associations by sequence similarity to domain signatures
Measurement: association by computational motif search

Genes (22):
- DHX16 (DEAH-box helicase 16)
- DHX57 (DExH-box helicase 57)
- RECQL5 (RecQ like helicase 5)
- DHX33 (DEAH-box helicase 33)
- ERCC6L2 (ERCC excision repair 6 like 2)
- CHD1L (chromodomain helicase DNA binding protein 1 like)
- DHX29 (DExH-box helicase 29)
- DHX30 (DExH-box helicase 30)
- DHX36 (DEAH-box helicase 36)
- DHX8 (DEAH-box helicase 8)
- CHD6 (chromodomain helicase DNA binding protein 6)
- CHD4 (chromodomain helicase DNA binding protein 4)
- DHX40 (DEAH-box helicase 40)
- CHD5 (chromodomain helicase DNA binding protein 5)
- BLM (BLM RecQ like helicase)
- DHX15 (DEAH-box helicase 15)
- TTF2 (transcription termination factor 2)
- DHX9 (DExH-box helicase 9)
- CHD3 (chromodomain helicase DNA binding protein 3)
- DHX35 (DEAH-box helicase 35)
- DHX38 (DEAH-box helicase 38)
- ERCC2 (ERCC excision repair 2, TFIIH core complex helicase subunit)

Link: https://www.ebi.ac.uk/interpro/entry/IPR002464
